Charcot-Marie-Tooth disease axonal type 2Q
Mus musculus, Rat Genome Database disease ontology annotations

A Charcot-Marie-Tooth disease type 2 that has material basis in a heterozygous loss-of-function mutation in the DHTKD1 gene on chromosome 10p14.

Identifier: DOID:0110170
Synonyms: autosomal dominant Charcot-Marie-Tooth disease type 2Q; axonal Charcot-Marie-Tooth disease, autosomal dominant, type 2Q; Charcot-Marie-Tooth neuropathy, type 2Q; CMT2Q
Parent terms: is a Charcot-Marie-Tooth disease type 2; is a autosomal dominant disease
Evidence codes: IAGP association of genotype and phenotype; ISO sequence orthology

Genes annotated directly (1):
- Dhtkd1 (dehydrogenase E1 and transketolase domain containing 1): IAGP from MouseDO; ISO from OMIM; ISO from ClinVar PMID:23141293
